GO term: D-aspartate transmembrane transporter activity
Species: Homo sapiens
Database: Gene Ontology annotations
Description: Enables the transfer of D-aspartate from one side of a membrane to the other.
Identifier: GO:0140010
Parent terms: is a C4-dicarboxylate transmembrane transporter activity; is a D-amino acid transmembrane transporter activity
Aspect: molecular function
Evidence codes: IDA direct assay

Genes annotated directly (1):
- SLC1A1 (solute carrier family 1 member 1): enables, IDA (occurs in plasma membrane) PMID:7914198
